# response to activity (GO:0014823)

Organism: Homo sapiens
Source: miEAA, GO Annotations indirect mature

microRNAs (130):
hsa-miR-10a-5p, hsa-miR-203a-3p, hsa-miR-3939, hsa-miR-938, hsa-miR-4643, hsa-miR-4458, hsa-miR-6892-3p, hsa-miR-4496, hsa-miR-98-5p, hsa-miR-20a-5p, hsa-miR-1207-3p, hsa-miR-7108-5p, hsa-miR-365a-3p, hsa-let-7i-5p, hsa-miR-9-5p, hsa-miR-576-5p, hsa-miR-4284, hsa-miR-136-5p, hsa-miR-20b-5p, hsa-let-7b-5p, hsa-miR-6799-5p, hsa-let-7a-5p, hsa-miR-3975, hsa-miR-130b-5p, hsa-miR-1273h-5p,
hsa-miR-4728-5p, hsa-miR-504-5p, hsa-miR-4793-3p, hsa-miR-107, hsa-miR-142-3p, hsa-miR-335-5p, hsa-miR-4650-3p, hsa-miR-1-3p, hsa-miR-33a-5p, hsa-miR-4684-5p, hsa-miR-3188, hsa-miR-5089-5p, hsa-miR-17-5p, hsa-miR-4699-5p, hsa-miR-4533, hsa-miR-140-3p, hsa-miR-1233-5p, hsa-miR-513a-5p, hsa-miR-3689a-3p, hsa-miR-130b-3p, hsa-miR-6785-5p, hsa-miR-6884-5p, hsa-miR-6778-5p, hsa-miR-6779-5p, hsa-miR-2467-5p,
hsa-miR-1193, hsa-miR-6883-5p, hsa-miR-3130-3p, hsa-miR-6069, hsa-miR-146a-5p, hsa-let-7d-5p, hsa-miR-24-3p, hsa-miR-6734-3p, hsa-let-7g-5p, hsa-miR-324-5p, hsa-let-7f-5p, hsa-miR-485-5p, hsa-miR-5582-5p, hsa-miR-4320, hsa-miR-2276-5p, hsa-miR-6768-3p, hsa-miR-6730-5p, hsa-miR-4735-5p, hsa-miR-6886-3p, hsa-miR-146b-5p, hsa-miR-642a-5p, hsa-miR-26a-5p, hsa-miR-149-3p, hsa-miR-4753-5p, hsa-miR-3689b-3p,
hsa-miR-532-3p, hsa-miR-519d-3p, hsa-miR-651-3p, hsa-miR-216b-3p, hsa-miR-8064, hsa-miR-6831-5p, hsa-miR-340-5p, hsa-miR-3611, hsa-miR-603, hsa-let-7c-5p, hsa-miR-4474-3p, hsa-miR-4747-5p, hsa-miR-8057, hsa-miR-93-5p, hsa-miR-10b-5p, hsa-miR-8485, hsa-miR-6506-5p, hsa-miR-370-5p, hsa-miR-6134, hsa-miR-103b, hsa-miR-619-5p, hsa-miR-3974, hsa-miR-6812-3p, hsa-miR-30b-3p, hsa-miR-6780a-5p,
hsa-miR-18a-3p, hsa-miR-155-5p, hsa-miR-449b-3p, hsa-miR-106a-5p, hsa-miR-125a-3p, hsa-miR-6752-3p, hsa-miR-3136-3p, hsa-miR-2277-3p, hsa-miR-1252-5p, hsa-miR-7106-5p, hsa-miR-6124, hsa-miR-223-3p, hsa-miR-5196-5p, hsa-miR-124-3p, hsa-let-7e-5p, hsa-miR-6825-5p, hsa-miR-451a, hsa-miR-149-5p, hsa-miR-106b-5p, hsa-miR-4500, hsa-miR-6077, hsa-miR-7155-3p, hsa-miR-3689c, hsa-miR-186-3p, hsa-miR-3927-3p,
hsa-miR-650, hsa-miR-4649-3p, hsa-miR-3612, hsa-miR-580-5p, hsa-miR-4263
